signal peptidase complex (GO:0005787)
Mus musculus, miEAA, GO Annotations indirect mature

microRNAs (5):
- mmu-miR-15a-5p
- mmu-miR-181a-5p
- mmu-miR-301b-3p
- mmu-miR-377-3p
- mmu-miR-24-3p
